# benign neoplasm

Organism: Rattus norvegicus
Source: Alliance of Genome Resources disease annotations
Further genes annotated only to more specific terms: 758
Evidence codes: IEA electronic annotation

A disease of cellular proliferation that results in abnormal growths in the body which lack the ability to metastasize.

Associated genes (14):
- Alg3 (ALG3, alpha-1,3- mannosyltransferase): implicated via orthology, IEA based on Alg3 (Dme)
- Alg9 (ALG9, alpha-1,2-mannosyltransferase): implicated via orthology, IEA based on Alg9 (Dme)
- Dlg1 (discs large MAGUK scaffold protein 1): implicated via orthology, IEA based on dlg1 (Dme)
- Dlg2 (discs large MAGUK scaffold protein 2): implicated via orthology, IEA based on dlg1 (Dme)
- Dlg3 (discs large MAGUK scaffold protein 3): implicated via orthology, IEA based on dlg1 (Dme)
- Dlg4 (discs large MAGUK scaffold protein 4): implicated via orthology, IEA based on dlg1 (Dme)
- Hras (HRas proto-oncogene, GTPase): implicated via orthology, IEA based on Ras85D (Dme)
- Hrasl1 (HRas proto-oncogene, GTPase like 1): implicated via orthology, IEA based on Ras85D (Dme)
- Kras (KRAS proto-oncogene, GTPase): implicated via orthology, IEA based on Ras85D (Dme)
- Lats1 (large tumor suppressor kinase 1): implicated via orthology, IEA based on wts (Dme)
- Lats2 (large tumor suppressor kinase 2): implicated via orthology, IEA based on wts (Dme)
- Nras (NRAS proto-oncogene, GTPase): implicated via orthology, IEA based on Ras85D (Dme)
- Scrib (scribble planar cell polarity protein): implicated via orthology, IEA based on scrib (Dme)
- Sult1a1 (sulfotransferase family 1A member 1): implicated via orthology, IEA based on SULT1A1 (Hsa)

Identifier: DOID:0060072
Synonyms: benign neoplasms
Parent terms: is a disease of cellular proliferation
Child terms with annotated genes: cell type benign neoplasm (608); organ system benign neoplasm (440); hamartoma (29)
